KLHL28 (Homo sapiens): relations recorded in MSigDB transcription factor motif sets

KLHL28 has its expression controlled by ARNT; HSF1; MAX; MYC; MYCN; PAX4; PITX2; POU2F1; SREBF1; YY1.